microRNA: cfa-miR-145
Species: Canis lupus familiaris
Database: miRDB v6.0
Method: targets predicted by MirTarget, scored from 50 to 100; a score above 80 is most likely real

Predicted targets, score 80 to 90 (67):
ABRACL, ACTB, ADPGK, AP1G1, ARHGAP6, ARL6IP5, BACH2, CACNA1D, CCDC62, CDO1, CHD2, CLCN6, CNTN4, COL11A1, CRTC1, DUSP6, EFCAB14, ELMO1, ERG, ERLIN1, EXOC6, EXTL1, GABARAPL2, GABPB2, GCC2,
GPBP1, HACD4, HIC2, ITGB8, ITPRIPL2, LAMP2, LOC102157134, LOX, MCIDAS, MEST, MYRF, NDC1, NSUN4, NUFIP2, OSBPL1A, PDIK1L, PGD, PHACTR2, PIGK, PLCL2, PLIN2, PPP4R2, PRDM1, PSMD7, PTPRE,
RAB11FIP4, RIN2, RTKN, SCAF11, SEMA6A, SNTB2, SNX27, SS18, ST6GALNAC3, TMEM50B, UBA6, URI1, UTP23, VPS26A, ZBTB33, ZDHHC22, ZFYVE9

Predicted targets, score 90 to 100 (42):
- TMEM178A (transmembrane protein 178A)
- CTNND1 (catenin delta 1)
- GLIS3 (GLIS family zinc finger 3)
- SRGAP2 (SLIT-ROBO Rho GTPase activating protein 2)
- YES1 (YES proto-oncogene 1, Src family tyrosine kinase)
- ADD3 (adducin 3)
- AP2B1 (adaptor related protein complex 2 subunit beta 1)
- ABR (ABR activator of RhoGEF and GTPase)
- FSCN1 (fascin actin-bundling protein 1)
- KLF5 (KLF transcription factor 5)
- PPP3CA (protein phosphatase 3 catalytic subunit alpha)
- C37H2orf80 (chromosome 37 C2orf80 homolog)
- GMFB (glia maturation factor beta)
- NDFIP2 (Nedd4 family interacting protein 2)
- SPSB4 (splA/ryanodine receptor domain and SOCS box containing 4)
- STX17 (syntaxin 17)
- GLRB (glycine receptor beta)
- STAM (signal transducing adaptor molecule)
- SEMA3A (semaphorin 3A)
- ITPR2 (inositol 1,4,5-trisphosphate receptor type 2)
- FAM135A (family with sequence similarity 135 member A)
- MYO6 (myosin VI)
- FLI1 (Fli-1 proto-oncogene, ETS transcription factor)
- SERINC5 (serine incorporator 5)
- CHMP1B (charged multivesicular body protein 1B)
- GABARAPL1 (GABA type A receptor associated protein like 1)
- TMEM236 (transmembrane protein 236)
- RREB1 (ras responsive element binding protein 1)
- UQCC6 (ubiquinol-cytochrome c reductase complex assembly factor 6)
- NUAK1 (NUAK family kinase 1)
- PDCD4 (programmed cell death 4)
- BRCC3 (BRCA1/BRCA2-containing complex subunit 3)
- ERN1 (endoplasmic reticulum to nucleus signaling 1)
- LOC607038 (bile acid receptor-like)
- TENT2 (terminal nucleotidyltransferase 2)
- MRTFB (myocardin related transcription factor B)
- ANGPT2 (angiopoietin 2)
- REV3L (REV3 like, DNA directed polymerase zeta catalytic subunit)
- SBF2 (SET binding factor 2)
- PSD3 (pleckstrin and Sec7 domain containing 3)
- PAN2 (poly(A) specific ribonuclease subunit PAN2)
- SRGAP1 (SLIT-ROBO Rho GTPase activating protein 1)

Transcript models since retired from RefSeq, score 80 or more (205):
XM_014118995, XM_844793, XM_005640018, XM_014106808, XM_014107737, XM_005615923, XM_534289, XM_014121657, XM_014110586, XM_005634725, XM_536493, XM_014122827, XM_014122592, XM_014110282, XM_014108763, XM_014111629, XM_014107539, XM_005631761, XM_014121360, XM_005642048, XM_014118993, XM_005628261, XM_014113122, XM_014108983, XM_014119401,
XM_005615928, XM_014110313, XM_014121250, XM_014114611, XM_532701, XM_014113773, XM_005617096, XM_005616252, XM_005641761, XM_005623227, XM_014119051, XM_014121362, XM_005628263, XM_014108601, XM_005618414, XM_005634515, XM_014118647, XM_014112250, XM_005627674, XM_544331, XM_005627545, XM_014120003, XM_005622874, XM_005630993, XM_005628262,
XM_014115228, XM_005621852, XM_005622942, XM_005627547, XM_014118645, XM_014115227, XM_014106809, XM_014114800, XM_532048, XM_014118218, XM_014112047, XM_014110585, XM_014111618, XM_014115226, XM_005638688, XM_014121361, XM_005629722, XM_014121658, XM_005635783, XM_540396, XM_014118916, XM_014115457, XM_014106525, XM_005627966, XM_014116665,
XM_014120006, XM_014115230, XM_005630992, XM_005621019, XM_005624256, XM_014121251, XM_005616232, XM_014112040, XM_005615922, XM_005620893, XM_005621853, XM_014122094, XM_005619566, XM_005639267, XM_014122093, XM_014115142, XM_005642476, XM_005637459, XM_014112063, XM_005628258, XM_014114893, XM_005623067, XM_014115492, XM_005617097, XM_005631000,
XM_014111128, XM_005640013, XM_014118106, XM_014108761, XM_014108090, XM_014121364, XM_005627965, XM_014108762, XM_014121249, XM_005627964, XM_014107540, XM_005635784, XM_014112054, XM_014107537, XM_005638870, XM_534592, XM_014122434, XM_014113772, XM_014121499, XM_014108961, XM_014117153, XM_005623066, XM_014116483, XM_014121500, XM_014121366,
XM_537186, XM_014118154, XM_005636951, XM_005637461, XM_014116767, XM_005629723, XM_005627546, XM_005628260, XM_014112035, XM_005630648, XM_005632684, XM_014119274, XM_014117154, XM_005633766, XM_014118646, XM_005628259, XM_003434082, XM_014118155, XM_014121140, XM_014116825, XM_014118837, XM_005639041, XM_014120725, XM_005627548, XM_014121656,
XM_014120925, XM_014116826, XM_014112248, XM_014116766, XM_014107538, XM_014120800, XM_844605, XM_014109883, XM_005637460, XM_005628370, XM_014108919, XM_005622943, XM_534828, XM_005622444, XM_532748, XM_014119796, XM_014120634, XM_005634726, XM_005634723, XM_005622069, XM_014114609, XM_014118994, XM_014112041, XM_014121365, XM_014111126,
XM_014113121, XM_014112051, XM_014115225, XM_544207, XM_014114610, XM_005627673, XM_014120726, XM_014116747, XM_014106943, XM_014116827, XM_014118217, XM_014120619, XM_014115663, XM_003434643, XM_856322, XM_005629929, XM_014110064, XM_547907, XM_014107545, XM_014111369, XM_014112052, XM_005628697, XM_005637458, XM_005641102, XM_014118107,
XM_014120004, XM_014120005, XM_005617095, XM_005637543, XM_005636618
